Organism: Homo sapiens
Source: DSigDB
Evidence: PubChem bioassay activity

Targets (20):
- ABCB1 (ATP binding cassette subfamily B member 1)
- AR (androgen receptor): Potency 0.0019 uM; Potency 0.0154 uM; Ratio Potency (uM) 0.189959 uM; Potency 0.2683 uM
- BAZ2B (bromodomain adjacent to zinc finger domain 2B): Potency 12.5893 uM
- CBX1 (chromobox 1): Potency 25.1189 uM
- CYP19A1 (cytochrome P450 family 19 subfamily A member 1): Potency 11.8832 uM; Potency 30.6379 uM
- DRD1 (dopamine receptor D1): Potency 2.3108 uM
- EHMT2 (euchromatic histone lysine methyltransferase 2): Potency 9.4662 uM; Potency 12.5893 uM
- ESR1 (estrogen receptor 1): Ratio Potency (uM) 3.51016 uM; Potency 6.007 uM; Ratio Potency (uM) 10.1523 uM; Potency 10.9622 uM
- MCL1 (MCL1 apoptosis regulator, BCL2 family member)
- MLLT3 (MLLT3 super elongation complex subunit)
- MPHOSPH8 (M-phase phosphoprotein 8): Potency 11.9173 uM
- MTOR (mechanistic target of rapamycin kinase): Potency 11.6681 uM
- NFE2L2 (NFE2 like bZIP transcription factor 2): Ratio Potency (uM) 7.69588 uM; Potency 21.6899 uM; Potency 23.1093 uM
- NPSR1 (neuropeptide S receptor 1): Potency 12.5893 uM
- NR1H4 (nuclear receptor subfamily 1 group H member 4)
- NR3C1 (nuclear receptor subfamily 3 group C member 1): Potency 0.0078 uM; Potency 0.0251 uM
- PPARD (peroxisome proliferator activated receptor delta)
- PPARG (peroxisome proliferator activated receptor gamma)
- PREPL (prolyl endopeptidase like)
- TDP1 (tyrosyl-DNA phosphodiesterase 1): Potency 23.1093 uM

Compound: mifepristone
